# rno-miR-664-3p

Organism: Rattus norvegicus
Source: miRDB v6.0
Method: targets predicted by MirTarget, scored from 50 to 100; a score above 80 is most likely real

Predicted targets, score 80 to 90 (78):
Stt3a, Elapor2, Ms4a2, Cyp24a1, Bloc1s6, Spsb4, Sec14l2, Cox17, Tmem178a, Btbd3, Slc18a3, Rreb1, Ptprn2, Tcf7l2, Saxo2, Kctd9, Lrrcc1, Rho, Tceal7, Ythdf3, Gatc, Svip, Ctla2a, Dcph1, Armcx3,
Cfhr4, Hormad2, Klf11, Sdc2, Hhex, Shisa5, Add3, Tmc5, Cnksr2, Tceal8, Kcng4, Nr5a2, Hapln1, Lrp1b, Adam7, Hpse, Tc2n, Iyd, Fcrl2, Ipmk, Gpr155, Lamp5, Lmbrd1, Rhbdl1, Brinp3,
Lpcat2, Aak1, Rraga, Cntn3, Acot2, Adcyap1, Samd4b, Mrrf, Oprk1, Adgrb3, Zhx1, Fbxo33, Nap1l2, Tasl, Tgif1, Dipk2a, Shprh, Aco2, Stam, Mmp9, Vdac2, Vegfb, Uri1, Ate1, Zmynd11,
Uqcrb, Trim8, B3gnt5

Predicted targets, score 90 to 100 (40):
Myog, Sorbs2, Gprasp3, Sh3bgrl, Cd47, Slc5a7, Lrat, Bcl2a1, Xk, Pter, Med12, Cttnbp2, Sim1, Kcmf1, Apool, Gphn, S100a9, Lyplal1, Ahr, Cyp26a1, Zfp423, Dennd2c, Cpe, Tll1, Akap11,
Marchf2, C5h8orf34, Rhot1, Kcnk1, Rb1cc1, Col5a2, Chmp5, Slc38a2, Ankrd13c, Zfp612, Kctd4, Gask1b, Ebf2, Slc10a2, Plekhb1

Transcript models since retired from RefSeq, score 80 or more (2):
NM_001106635, NM_198755
